GRHL3 (grainyhead like transcription factor 3)
Homo sapiens, ChEA3, ARCHS4 co-expression library

Content: the 300 genes whose expression follows the factor's most closely across public RNA-seq samples

Co-expressed genes (300):
TGM1 LYPD3 SPRR1A TRIM29 IVL SBSN CERS3 PPL DSG3 RHCG SPRR2E SPRR2A KRT6A GJB2 ZNF750 CSTA SPRR2D PERP A2ML1 SPINK5 SPRR1B KLK13 PKP1 SERPINB13 KRT16
SLURP1 PGLYRP3 LY6D TMPRSS11D EVPL JUP CNFN KRT13 KRT78 DMKN NCCRP1 PKP3 KRTDAP SCEL GJB5 TGM3 GJB3 KRT4 DSC3 TMPRSS11E NECTIN1 KRT6C SPRR2G PGLYRP4 DSP
CRYBG2 CDSN ALOX12B CLCA2 IFFO2 KRT6B IL36RN CRNN TMPRSS11A WFDC5 SULT2B1 SPRR2B KLK7 GBP6 DSC2 RAB25 NECTIN4 SDR9C7 EPS8L1 KRT14 ABCA12 IRF6 TP63 AQP3 SERPINB5
LY6G6C SFN KPRP CRCT1 CYSRT1 LGALS7B CWH43 KLK10 KLF5 KRT17 TMPRSS11B LCE3D CAPN14 LGALS7 CALML5 IL20RB ADGRF4 FGFBP1 KRT80 DUOXA1 SPRR3 POF1B CAPNS2 KRT1 GRHL1
SACK1B EHF LCE2B GJB6 ESRP1 ANXA8L1 KLK8 EPHX3 SERPINB12 ESRP2 FAM25A KRT5 LCE1C ASPRV1 S100A7 MUC21 RAPGEFL1 ALS2CL LCE3A HR CDH3 OVOL1 SACK1H SEMA3F VSIG10L
ANXA8 GPR87 LCE3E NHSL3 CDC42BPG LCE1A S100A7A SPRR2F ENDOU PLA2G4E RARG ALDH3B2 S100A14 CYP4F22 SPINK7 COL17A1 LCE2D GJB4 S100A16 CDH1 TENT5B PNLIPRP3 LCE6A ALOXE3 SPINT1
PROM2 PLA2G2F KRT10 HEPHL1 TMEM79 DSG1 EPN3 AHNAK2 RNF39 RNASE7 SLC39A2 MPZL2 LCE2C PAX9 EMP1 KLK5 DSC1 PPP1R13L GRHL2 IGFL1 CASP14 ITPKC PADI1 HAS3 CALML3
GLTP GIPC1 ZNF185 KLK12 FOXN1 PLEKHN1 WFDC12 LCE1D LORICRIN SACK1G KRT16P6 BNC1 SCNN1B RHOD TNS4 CNOT12 CLTB FAT2 EPS8L2 MICALL1 CTNND1 SDC1 BNIPL NDRG1 F11R
FXYD3 MAL PLA2G4F KCTD11 SERPINA12 ZBTB7C CSTB LIPM PRSS8 ARHGEF5 S100P CRYBG1 GSDMC NIBAN2 CAPN1 PI3 SERPINB4 LCE3C ARHGEF34P RIPK4 BICDL2 PITX1 SPNS2 KLK11 ECM1
TMPRSS13 SERINC2 PRSS22 EPPK1 FABP5P7 NIPAL4 ITGB4 MAL2 ATP12A LAD1 CBLC SOX15 BARX2 DUOX1 UPK1A MYO5B TRIM16 VSIG8 LCE1F TTC9 LCE2A S100A11 PCDH1 RBBP8NL RNF225
KRT23 KRT15 IGSF3 SERPINB7 LAMB3 ARHGEF37 SEMA4B SSH3 PSAPL1 SH3RF2 CARD18 SNX33 LIPK SLK DUSP7 KRT19 FLG UPK2 FAM25C CTNNBIP1 ST14 PLCH2 FGFR3 ANXA1 FLG2
TJP2 TEAD3 RAET1L MINK1 PTPRF SDCBP2 PTK6 KRT2 RDH12 NLRP10 XKRX ADAM15 LSR RPTN NET1 TMBIM1 TACSTD2 SCNN1A CDH26 HSPB1 MALL EPHA2 MSX2 SACK1C SERPINB3
